Organism: Homo sapiens
Source: Harmonizome dataset GlyGen Glycosylated Proteins
Set type: glycan
Association: protein-ligand (chemical) associations curated from protein association studies
Measurement: association by literature curation

Genes (20):
- AFP (alpha fetoprotein)
- ALPI (alkaline phosphatase, intestinal)
- CD2 (CD2 molecule)
- CD5 (CD5 molecule)
- CD59 (CD59 molecule (CD59 blood group))
- CGA (glycoprotein hormones, alpha polypeptide)
- CGB3 (chorionic gonadotropin subunit beta 3)
- EPO (erythropoietin)
- F8 (coagulation factor VIII)
- IFNG (interferon gamma)
- ITGA5 (integrin subunit alpha 5)
- ITGB1 (integrin subunit beta 1)
- LCAT (lecithin-cholesterol acyltransferase)
- LTA (lymphotoxin alpha)
- NAGA (alpha-N-acetylgalactosaminidase)
- PSAP (prosaposin)
- REN (renin)
- SELL (selectin L)
- TFPI (tissue factor pathway inhibitor)
- VWF (von Willebrand factor)

Set: G86357DX
Link: https://glygen.org/glycan/G86357DX
